# centralspindlin complex

Organism: Canis lupus familiaris
Source: Gene Ontology annotations
Aspect: cellular component
Evidence codes: IBA biological aspect of ancestor; IEA electronic annotation

A heterotetrameric protein complex playing a key role in the formation of the central spindle in mitosis. Made up of two molecules each of a mitotic kinesin (ZEN-4 in Caenorhabditis elegans or MKLP1 in mammals) and of two molecules each of a GTPase activating protein (GAP) factor (CYK-4 in Caenorhabditis elegans or MgcRacGAP in mammals).

Genes annotated directly (2):
- ECT2 (epithelial cell transforming 2): part of, IEA
- RACGAP1 (Rac GTPase activating protein 1): part of, IBA; IEA

Identifier: GO:0097149
Parent terms: is a intracellular protein-containing complex; part of mitotic spindle
